inflammatory response to antigenic stimulus
Mus musculus, Gene Ontology annotations

An inflammatory response to an antigenic stimulus, which can be include any number of T cell or B cell epitopes.

Identifier: GO:0002437
Parent terms: is a inflammatory response; is a immune response
Child terms with annotated genes: acute inflammatory response to antigenic stimulus (23); chronic inflammatory response to antigenic stimulus (2); histamine secretion mediated by immunoglobulin (1)
Aspect: biological process
Evidence codes: IDA direct assay; IEA electronic annotation; IGI genetic interaction; IMP mutant phenotype; ISO sequence orthology; ISS sequence or structural similarity

Genes annotated directly (25):
- Mir155 (microRNA 155): acts upstream of or within, IDA PMID:22517757
- Ak7 (adenylate kinase 7): acts upstream of or within, IMP PMID:18776131
- Notch2 (notch 2): acts upstream of or within, IGI with Notch1 PMID:17658279 | involved in, IEA
- Mir301 (microRNA 301): acts upstream of or within, IDA PMID:22517757
- Notch1 (notch 1): acts upstream of or within, IGI with Notch2 PMID:17658279 | involved in, IEA
- Lilrb4a (leukocyte immunoglobulin-like receptor, subfamily B, member 4A): acts upstream of or within, IMP PMID:19966208
- Enpp1 (ectonucleotide pyrophosphatase/phosphodiesterase 1): involved in, IMP PMID:29259245
- Pnma1 (paraneoplastic antigen MA1): involved in, ISS; ISO; IEA
- Il5ra (interleukin 5 receptor, alpha): acts upstream of or within, IMP PMID:10848907
- Il2ra (interleukin 2 receptor, alpha chain): involved in, ISO; IEA
- Cysltr1 (cysteinyl leukotriene receptor 1): acts upstream of or within, IMP PMID:20574000
- Abcc1 (ATP-binding cassette, sub-family C member 1): acts upstream of or within, IMP PMID:30323255
- Zfp35 (zinc finger protein 35): acts upstream of or within, IMP PMID:19783676
- Mir21a (microRNA 21a): acts upstream of or within, IDA PMID:22517757
- Cd68 (CD68 antigen): involved in, IDA (occurs in microglial cell) PMID:16157452
- Hmgb2 (high mobility group box 2): involved in, IMP (occurs in microglial cell) PMID:25306442
- Kdm6b (KDM1 lysine (K)-specific demethylase 6B): involved in, IEA
- Rbpj (recombination signal binding protein for immunoglobulin kappa J region): acts upstream of or within, IMP PMID:17658279
- Rasgrp1 (RAS guanyl releasing protein 1): acts upstream of or within, IMP PMID:17190838
- Il20rb (interleukin 20 receptor beta): acts upstream of or within, IMP PMID:19124723
- Cmtm7 (CKLF-like MARVEL transmembrane domain containing 7): acts upstream of or within, IMP PMID:32022930
- Trex1 (three prime repair exonuclease 1): acts upstream of or within, IMP PMID:24218451
- Hmgb1 (high mobility group box 1): involved in, IEA
- Il25 (interleukin 25): involved in, ISO; IEA
- Fosl2 (fos-like antigen 2): acts upstream of or within, IMP PMID:19620306

Further genes annotated to more specific terms (26):
- Ahcy (S-adenosylhomocysteine hydrolase)
- Bdkrb2 (bradykinin receptor, beta 2)
- Cd6 (CD6 antigen)
- Cxcr2 (C-X-C motif chemokine receptor 2)
- Elane (elastase, neutrophil expressed)
- Ephb6 (Eph receptor B6)
- Ext1 (exostosin glycosyltransferase 1)
- Fcer1a (Fc receptor, IgE, high affinity I, alpha polypeptide)
- Fcgr1 (Fc receptor, IgG, high affinity I)
- Fcgr2b (Fc receptor, IgG, low affinity IIb)
- Fcgr3 (Fc receptor, IgG, low affinity III)
- Fcgr4 (Fc receptor, IgG, low affinity IV)
- Gata3 (GATA binding protein 3)
- Icam1 (intercellular adhesion molecule 1)
- Ighe (Immunoglobulin heavy constant epsilon)
- Ighg1 (immunoglobulin heavy constant gamma 1 (G1m marker))
- Ighg2a (immunoglobulin heavy constant gamma 2A)
- Il31ra (interleukin 31 receptor A)
- Nlrp6 (NLR family, pyrin domain containing 6)
- Npff (neuropeptide FF-amide peptide precursor)
- Orm1 (orosomucoid 1)
- Orm2 (orosomucoid 2)
- Orm3 (orosomucoid 3)
- Rab44 (RAB44, member RAS oncogene family)
- Serpinb9 (serine (or cysteine) peptidase inhibitor, clade B, member 9)
- Tnf (tumor necrosis factor)
